Polyomavirus Infections
Homo sapiens, Comparative Toxicogenomics Database

Identifier: MESH:D027601

Marker or mechanism genes (7):
- CCL11 (C-C motif chemokine ligand 11): PMID 25162674
- CCL4 (C-C motif chemokine ligand 4): PMID 25162674
- GPR179 (G protein-coupled receptor 179): PMID 25463609
- HGF (hepatocyte growth factor): PMID 25162674
- IFNA2 (interferon alpha 2): PMID 25162674
- IL15 (interleukin 15): PMID 25162674
- IL18 (interleukin 18): PMID 25162674
